Organism: Homo sapiens
Source: GeneSigDB
Tissue: Lung
Study organism: Human
Platform: Clontech_Atlas_13K
Source paper: PMID 11896569, table21

Genes (26):
ADORA1 HGFAC IL2RA JAK3 PTK7 AREG ICAM1 EFNA3 PDGFA CD27 JUN FGR LIMK1 VEGFC KIT CDC25A RAB6A MAPK8 SRC INSR TYRO3 RAB2A EPHA1 CASP8 NR4A1
CXCL2

Signature: Lung_McDoniels-Silversar_26genes
Table 2. Differentially Expressed Genes in Adenocarcinomas and Squamous Cell Carcinomas.
